# multivesicular body membrane

Organism: Homo sapiens
Source: Harmonizome dataset COMPARTMENTS Text-mining Protein Localization Evidence Scores
Set type: cellular component
Association: protein-cellular component associations from automated text-mining of biomedical literature
Measurement: association by text-mining

The lipid bilayer surrounding a multivesicular body. (Gene Ontology, GO_0032585)

Genes (8):
CHMP3, ABCA3, GYPC, ATP12A, ATP4A, VPS4A, CALR, PTPN1
